mmu04950 Maturity onset diabetes of the young
Mus musculus, miEAA, miRWalk Pathways mature

microRNAs (10):
- mmu-miR-124-3p
- mmu-miR-134-5p
- mmu-miR-15a-5p
- mmu-miR-17-5p
- mmu-miR-19b-3p
- mmu-miR-23b-3p
- mmu-miR-34b-5p
- mmu-miR-495-3p
- mmu-miR-7b-5p
- mmu-miR-9-5p
